histone H4R3 methyltransferase activity (GO:0044020)
Mus musculus, miEAA, GO Annotations indirect mature

microRNAs (2):
- mmu-miR-15a-5p
- mmu-miR-425-5p
